positive regulation of low-density lipoprotein particle receptor catabolic process
Rattus norvegicus, Gene Ontology annotations

Any process that activates or increases the frequency, rate or extent of the chemical reactions and pathways resulting in the breakdown of low-density lipoprotein particle receptors.

Identifier: GO:0032805
Synonyms: positive regulation of low-density lipoprotein receptor breakdown; positive regulation of low-density lipoprotein receptor catabolic process; positive regulation of low-density lipoprotein receptor catabolism; positive regulation of low-density lipoprotein receptor degradation; up regulation of low-density lipoprotein receptor catabolic process; up-regulation of low-density lipoprotein receptor catabolic process
Parent terms: is a regulation of low-density lipoprotein particle receptor catabolic process; is a positive regulation of protein catabolic process; is a positive regulation of receptor catabolic process
Regulates: positively regulates low-density lipoprotein particle receptor catabolic process
Aspect: biological process
Evidence codes: IEA electronic annotation; ISO sequence orthology

Genes annotated directly (3):
- Abca2 (ATP binding cassette subfamily A member 2): acts upstream of, ISO
- Apoe (apolipoprotein E): involved in, ISO
- Pcsk9 (proprotein convertase subtilisin/kexin type 9): involved in, IEA; ISO
